Gene list: Adult Fibrosarcoma
Species: Homo sapiens
Database: Harmonizome dataset DisGeNET Gene-Disease Associations
Link: https://www.disgenet.org/browser/0/1/0/C0278595
Set type: disease
Association: gene-disease associations curated from genetic association studies
Measurement: genetic association by data aggregation from genome-wide association and other genetic association studies

Genes (373):
EGR1, SLFN5, SLC39A13, CD36, CILK1, IL1B, CASP8, MIB1, KCNH8, SETD2, COLQ, ITGB3, HSPD1, BRAF, NES, MTAP, CCL2, TGFB1, NAMPT, ATM, MYC, TMED10, WWOX, KDR, TTLL1,
TEK, SERPINB2, VEGFA, NTRK3, BCL2, TRIM59, MINK1, FN1, PAK1, FOS, IL2, IGF1R, RTL1, NCOA7, ETV4, HPSE, AMFR, TAT, PSAP, HSPG2, MCRS1, HEATR3, TBPL1, CD274, PLAU,
AKR1A1, HCCS, PDX1, TNFRSF1B, F3, SNRPE, RIF1, HGF, IL2RB, SPRY2, RIPK1, ANGPTL1, SERPINE1, ADGRE2, PRDM1, CDKN1A, GJA1, FBXW11, NGF, CCN2, CER1, LIMK2, CASP3, VTN, TP53,
CUX1, PROM1, GLB1, PIK3CA, MMP25, MMP13, NR3C1, GRAP2, ROR1, BGN, CCND1, ARHGEF7, ANXA5, GORASP1, TP53BP1, ACE, SLCO6A1, ADAMTS1, MTF1, STK3, KLRK1, IL10, RNF19A, JUND, CPE,
CREG1, AKT1, ARL4C, HDAC9, RAF1, LPAR2, APRT, ALDH1A1, MAPK14, PDGFRB, PLAT, GLO1, UCN, PDGFB, HSPB2, PTK7, CHST3, PRRT2, DPYS, XPA, GFAP, PCLAF, PLG, DDIT3, PTX3,
HSPB1, FLT1, RAD51, LAG3, CCL5, ITGA2, LAMTOR1, CXCL11, SMYD3, RHBDF2, TIMP1, PIN1, ITGAM, TOP1, PARP1, CSF1R, AHSA1, ZFP57, INSL6, CAD, CD44, TERT, SYT1, FLNA, CLU,
HSP90AA1, IDH1, REV1, EGFR, TNFSF15, KIF5B, FBLN1, STAT1, RSPO2, PRKCB, GPI, AGER, AKAP12, IL6, DLD, TRAF2, TCF3, LRP6, CD40, COL1A1, TBC1D9, PIK3CB, ANG, POTEF, SLTM,
COL1A2, MFAP1, IGF1, CXCL8, CRK, JUNB, KCNH4, HMGA2, TERF2, GCG, NME2, MAPK8, FOSB, TXN, MMP9, PVR, MLKL, EPHA3, IL1A, MET, SOX21, WNK1, RHBDF1, CDC123, PGPEP1,
ICAM1, EPHB4, HCLS1, EWSR1, PAEP, SMARCB1, ARF6, MMP1, ELK1, KLRC4-KLRK1, ITGA5, CLDN2, TNC, LRIF1, ABCB1, RNMT, MLANA, HSPA4, GDF10, FUS, DECR1, POU5F1, SOX2, CDK5R1, PDLIM5,
RET, PTK2, FGF2, VEGFC, RRAS, ANGPT4, DDX53, ZNF398, CNBP, ASCC1, AKR1B1, STS, JAG1, MAP3K20, HLA-C, MNS1, EBP, FADD, VPS51, MSH2, SDC2, TNF, RAD51B, PAM, HRAS,
IFNG, PTGES3, TRPV1, LPAR5, TCL1B, TNFRSF1A, TAFAZZIN, HIF1A, GLIS3, PRDX1, WFDC1, GSTK1, RELA, HSPB3, UQCRFS1, ABCC2, PTGS2, GPX4, GP6, SYN1, MAU2, DPYD, ADGRE5, IL15, POLD3,
MMP2, MAP2K1, CREB3L1, STAT2, HSPA5, HK1, TTL, SPZ1, SDC1, NR2E1, HDAC1, RALBP1, LDLR, KHSRP, PXN, PSIP1, CTAG1B, PIK3CG, ATF4, NFKB1, NEUROD1, ERBB2, TYK2, SIGLEC7, TNFRSF13C,
PRKCA, TP63, ZHX2, TBX5, POLDIP2, GGH, ACTB, SP1, NRAS, GAL, RBM5, ALPK1, TGFB2, AIMP2, HPRT1, MMP3, FGF1, JUN, HSPA1A, RRM2, CTNNB1, IGF2, MAP3K5, MAP2K7, IRF9,
CTAG1A, CSF2, RIPK3, JAK1, TBX3, CXCL14, IL17A, ANPEP, MAPK1, TIMP2, SMAD2, FLI1, RAC1, PYCARD, SMPD1, PTEN, PDXP, CST3, IFNB1, CDKN2A, HSPA1B, ROS1, MDM4, PIK3CD, ANXA3,
HSPA14, BGLAP, RAC2, TNFSF10, MMP14, LPA, ABCG2, E2F1, MAFB, PC, TPT1, EPHB2, MAP3K1, PGF, GSK3B, CD226, MDM2, THBS1, MKI67, CASP2, RAD17, SLC12A9, TFPI2
